# snRNA transcription

Organism: Bos taurus
Source: Gene Ontology annotations
Aspect: biological process
Evidence codes: IBA biological aspect of ancestor; IEA electronic annotation; ISS sequence or structural similarity

The synthesis of small nuclear RNA (snRNA) from a DNA template.

Genes annotated directly (3):
- SNAPC2 (small nuclear RNA activating complex polypeptide 2): involved in, IEA
- USPL1 (ubiquitin specific peptidase like 1): involved in, IEA
- RPAP2 (RNA polymerase II associated protein 2): involved in, ISS; IBA

Further genes annotated to more specific terms (10):
SNAPC3, ELL, SNAPC5, G3X796, ELL3, SNAPC4, ICE2, ELL2, ICE1, ZC3H8

Identifier: GO:0009301
Parent terms: is a DNA-templated transcription; is a snRNA metabolic process
Child terms with annotated genes: snRNA transcription by RNA polymerase II (10); snRNA transcription by RNA polymerase III (7)
